increased circulating luteinizing hormone level
Rattus norvegicus, Rat Genome Database, Mammalian Phenotype annotations

higher than the normal levels in the bloodstream of LH, the hormone that regulates steroid production by the interstitial cells of the testis and the ovary

Identifier: MP:0001751
Synonyms: increased circulating luteinising hormone level
Parent terms: is a increased circulating gonadotropin level; is a increased circulating pituitary hormone level; is a increased luteinizing hormone level

Genes whose perturbation gives this phenotype (2):
- Esr1 (estrogen receptor 1): PMID:24506075
- Lrrk2 (leucine-rich repeat kinase 2): PMID:23799078
